autosomal dominant primary microcephaly 27
Danio rerio, Alliance of Genome Resources disease annotations

A primary microcephaly that is characterized by small head circumference apparent in early childhood and associated with global developmental delay manifest as delayed walking, inability to walk, impaired intellectual development, and poor or absent speech and that has material basis in heterozygous mutation in the LMNB2 gene on chromosome 19p13.

Identifier: DOID:0051038
Synonyms: MCPH27
Parent terms: is a autosomal dominant primary microcephaly
Evidence codes: IEA electronic annotation

Associated genes (1):
- lmnb2 (lamin B2): implicated via orthology, IEA based on LMNB2 (Hsa)
